Organism: Homo sapiens
Source: DSigDB
Evidence: kinase inhibitor profiling, Roche panel

Targets (2):
- CDC7 (cell division cycle 7): Ki 12.5893 nM
- CLK4 (CDC like kinase 4): Ki 10.0 nM

Compound: Kinome_271
